positive regulation of synapse structural plasticity
Macaca mulatta, Gene Ontology annotations

Any process that activates, maintains or increases the frequency, rate or extent of synaptic structural plasticity.

Identifier: GO:0051835
Synonyms: up regulation of synapse structural plasticity; up-regulation of synapse structural plasticity; upregulation of synapse structural plasticity
Parent terms: is a positive regulation of cellular component organization; is a regulation of synapse structural plasticity
Aspect: biological process
Evidence codes: IEA electronic annotation

Genes annotated directly (2):
- CAMK1 (calcium/calmodulin dependent protein kinase I): involved in, IEA
- SHANK3 (SH3 and multiple ankyrin repeat domains 3): involved in, IEA
